Disease: microcephalic osteodysplastic primordial dwarfism type II
Species: Danio rerio
Database: Alliance of Genome Resources disease annotations
Description: An osteochondrodysplasia that is a form of microcephalic osteodysplastic primordial dwarfism that has material basis in homozygous or compound heterozygous mutation in the PCNT gene, encoding pericentrin, on chromosome 21q22. It is characterized by intrauterine growth retardation, severe proportionate short stature, and microcephaly.
Identifier: DOID:0060609
Synonyms: Majewski osteodysplastic primordial dwarfism type II; microcephalic osteodysplastic primordial dwarfism, type 2; microcephalic osteodysplastic primordial dwarfism with tooth abnormalities; MOPD2; MOPD II; MOPDII
Parent terms: is a autosomal recessive disease; is a Microcephalic Osteodysplastic Primordial Dwarfism
Evidence codes: IEA electronic annotation

Associated genes (1):
- pcnt (pericentrin): implicated via orthology, IEA based on PCNT (Hsa), Pcnt (Mmu)
